Organism: Homo sapiens
Source: Harmonizome dataset TISSUES Text-mining Tissue Protein Expression Evidence Scores
Set type: tissue
Association: protein-tissue associations from automated text-mining of biomedical literature
Measurement: association by text-mining

Genes (598):
CDC73, FANCL, NT5M, BMP2, SH3BP2, NOTCH1, ALPP, TMEM54, ALPL, ALPG, PTCH1, PTH, NANS, SGO1, MSX1, CTNNBIP1, BGLAP, BMP4, ACP3, DLX5, FDPS, SHH, DLX6, OMD, COPA,
MEN1, COPG1, FGF8, RUNX2, MUL1, BMP7, PIGY, TNFRSF11B, BARX1, HOXA2, MYH6, HAND2, ACAN, PCNA, SPP1, ARPP21, MSX2, SOX9, PGRMC1, KLHL4, PAX9, CALCA, NAPG, AMELX, BCS1L,
PTHLH, MMP8, AMELY, IGF1, IMPA1, TNFSF11, NCOA1, IHH, TWSG1, TGFB1, IBSP, B3GALT2, SP7, ERCC6, PHC2, CASR, LEO1, AMBN, AOPEP, B4GALNT2, POLR2I, TP53, POLR2E, PITX2, MNX1,
CTR9, RPS6KB2, TNC, EDARADD, SOST, CTSK, WRNIP1, SATB2, FAM120A, GDF5, FGFR3, FGF2, DLX3, FOXI1, NF1, RET, SPARC, SKIC8, BGN, FN1, MMP13, AKT1S1, CD68, CRISPLD2, PLCL1,
EDN1, COL2A1, PERP, HEBP1, CKAP2, ENO2, GNAS, COL1A1, ENAM, FAT1, OR10X1, BAG2, KIZ, NBPF1, NUMB, FGFR2, FGFR1OP2, DSPP, MYBPC1, LRTM1, MGP, PRKAR1A, LMNA, MEPE, ITGA2,
LAX1, PTER, TRIP12, SMO, TCOF1, HBA2, SBDS, HGF, PRSS21, HHAT, MIS18BP1, CCND1, HM13, FGF7, PRG4, WIPF2, VCAN, GLI1, MGAM, PTH1R, ODAPH, MMP1, CYP2C8, CD34, UNC45B,
ZMPSTE24, EDNRA, MMD, BLOC1S4, DCAF7, LRP5, CPXCR1, KRT14, TNKS, KAZALD1, RBM47, BAG1, WNT1, MMP9, GP2, PDE4DIP, SPNS2, MYL5, DCN, HBA1, GSC, PLCB4, HS1BP3, POLR2A, NOG,
F8, OGN, ALX4, MYO1H, MMP2, FGF3, SUN1, TBX22, HAND1, CD79A, USP6, SERPINB3, TIMP1, FOS, KRT19, MYH8, IL1A, IL1B, VEGFA, RPIA, DNAJC15, RBMS3, USH1G, GREM2, SMUG1,
OTX2, ATXN3, CRP, FUZ, GNAI3, TBX1, PAX7, PDLIM7, PTCH2, POLR1D, MSTN, AMTN, B4GALT5, SOS1, FGFR1, CALCR, PDGFB, ERCC8, MYH15, CAMP, ESR1, PITX1, PHF3, CNMD, HOXA3,
TFDP3, DNAH8, NKX2-6, LIF, GIMAP8, MMP3, PRRX1, SERPINF2, KMT2A, KCTD11, WNT9A, HRAS, CRELD1, DYNC1I1, PLCB3, LCORL, CRABP1, MYH3, SOSTDC1, PSG6, UTP3, TMEM26, ESM1, GLI2, SRPX2,
SPAG1, RNF40, EIF4EBP3, DLX1, AHR, ADAMTS5, MAF, KRT8, DNAJB6, CACNA2D3, IRF6, HOXD4, TAC1, UPF3B, SLC17A5, PRTG, GABRB3, CCN2, FOXI2, WDR72, CDIP1, SDR9C7, UNC45A, CSN1S1, SOX5,
VEGFB, TRIM47, P3H2, GHR, FMR1, MMP20, TBL3, EDA, TUFT1, FGF1, OPLAH, INS, PER2, NAT9, LHX8, DYRK1B, MYH14, CAPN9, DUX4L4, DUX4L9, CLCN7, SLC9B2, NGF, CDH18, RPL21,
PER1, LSS, SCN9A, THAP1, UAP1, UST, VDR, TRPS1, PCDH19, KRT17, TLCD3A, PHF20, UCHL5, KCTD5, CPLX3, RNF20, NCAPG, SPRY3, MAX, SH3BP5, IGF1R, HPD, CROT, POLR2G, JAG2,
ZIC5, CDKN1B, HTRA2, CSHL1, PTGFRN, IGFBP3, CTSC, MID1, BMP5, ISL1, KIF13B, EIF4A3, OPA1, HTR1E, LTBP3, HOXB2, PNN, TGFB2, LDB1, CCT3, PHF8, KCTD12, TGFBR2, TPRG1L, DKK1,
IARS1, LHX6, LTBP2, MYOD1, ERC2, DNAJA1, APBA3, ADAM8, PNMA2, HMMR, FMOD, MCM8, FGF17, MARCHF7, FOXN3, EWSR1, EXT1, MFAP4, GNAL, UBA52, NXT1, WARS1, VPREB1, MLXIPL, GPD1L,
ZFPM1, CAPZA1, RIMS2, MB, CACNA1C, KRT10, NEK4, MKX, NFATC2IP, MYH1, SPRY1, CSRP1, TCIRG1, KRT7, PNMA1, KNTC1, DPYSL5, ADAMTS4, SLC4A4, FHL1, KLRC3, ALB, ACAA1, IGF2-AS, FBN1,
SLC2A1, PAPPA2, CCT5, MARS1, CHRD, ITM2B, ANO1, RECQL5, ITM2A, TPM1, KRT75, COL1A2, TIMM13, MATN1, DPP7, CYP26B1, F2, FBXO44, LOX, SPRY2, PTN, GSN, CST7, SMAD2, TMEM11,
DPT, HSPG2, GLMN, NOMO1, KNG1, DLK1, GLDN, FGF10, CHST3, TGFBR1, FOXC1, UBE2V2, GALNT12, WNT6, TNKS2, BMPR1A, FGF9, HOPX, ABCB6, PLP2, ALK, RNF7, ELK3, DYRK1A, CD82,
ING2, ALX1, DPH1, SLITRK1, TGFB3, NKX2-1, CALB2, MLC1, PRKACB, TENM1, FLNA, CHURC1, MMP14, HTR2B, ADIG, CDKN2A, PLEKHG5, COPB2, SCUBE1, BARX2, MPG, LYZ, EPHA3, GAP43, RCE1,
FRY, TIMP3, DEFB105B, FGF4, IL6, BOC, STT3A, PDPN, KCNJ2, SETD1A, FGF13, IDUA, NOTCH3, COL10A1, NELL1, BMP3, ACSL1, MRPL49, TNMD, TMX1, ADAMTS1, TNXA, TNXB, DDO, TWIST2,
APOC1, ESR2, BMX, AQP3, TWIST1, DYNLT1, EGLN3, BIN1, P4HTM, UGDH, KRT6B, NOTCH4, ACVR1, HOXC13, JUNB, HSP90AB1, DKK3, MKI67, ADAMTS3, CST11, IVL, ANKK1, MMP26, MED12, GABRD,
DNPH1, HPSE, NR2F6, TPR, DSE, GRIK4, KRT13, LTF, DSC3, DAND5, G6PD, PTGER4, KRT18, CSTB, ALCAM, GALNS, NOCT, CCL15, GPS2, AKR1C3, NUCLEOLIN, PRG2, FZR1, TOP3A, SLURP1,
NFATC1, LAP3, ITGAV, ZFAT, TGFA, ENG, LIN9, SVIL, REG1B, BIN3, ATP2C1, CADM1, SACK1H, EGFR, CEACAM6, IGHG1, BICD1, NKX2-3, MEOX1, DEFB4A, LORICRIN, CHD3, SPG7, IFNE, ADSL,
OSTM1, ACP4, FMN2, RAB4A, PDLIM1, ODAM, CXCL14, PIP, SPON2, FGG, MTOR, SYP, RSPO2, MAP2K4, SUGP1, EHD1, FXYD1, MRAP, FXR2, GBA1, TGFBI, SMCP, ONECUT3

Gene list: jaw
1: Either of two bony or cartilaginous structures that in most vertebrates form the framework of the mouth and hold the teeth. 2: Any of various structures of invertebrates that have an analogous function to vertebrate jaws. (BRENDA Tissue and Enzyme Source Ontology, BTO_0001749)
